ubiquitin-dependent protein catabolic process
Macaca mulatta, Gene Ontology annotations

The chemical reactions and pathways resulting in the breakdown of a protein or peptide by hydrolysis of its peptide bonds, initiated by the covalent attachment of a ubiquitin group, or multiple ubiquitin groups, to the protein.

Identifier: GO:0006511
Synonyms: ubiquitin-dependent protein breakdown; ubiquitin-dependent protein catabolism; ubiquitin-dependent protein degradation; ubiquitin-dependent proteolysis
Parent terms: is a modification-dependent protein catabolic process
Child terms with annotated genes: proteasome-mediated ubiquitin-dependent protein catabolic process (353); ubiquitin-dependent protein catabolic process via the multivesicular body sorting pathway (31); protein deubiquitination involved in ubiquitin-dependent protein catabolic process (5)
Aspect: biological process
Further genes annotated only to more specific terms: 303
Evidence codes: IBA biological aspect of ancestor; IEA electronic annotation; ISS sequence or structural similarity

Genes annotated directly (1):
- PPP1R11 (protein phosphatase 1 regulatory inhibitor subunit 11): involved in, IEA; ISS

Genes annotated directly: involved in, IEA; IBA (15):
UBE2D1 RNF11 TRPC4AP CNOT4 CUL7 CUL9 RBBP6 HECW1 ARIH2 RNF167 MDM2 UBA6 NEDD4L UBE4A NEDD4

Genes annotated directly: involved in, IEA (155):
FBXW8, USP13, USP1, PSMA5, USP2, PSMA1, USP47, CUL4B, PPP2CA, USP36, WWP1, BAG6, UBE2J2, RNF20, USP48, USP22, SPSB4, USP3, USP8, SPSB3, BFAR, FBXO45, USP40, USP11, KLF1,
A0A1D5R1M9, RNF168, RHOBTB2, PSMA2, KLHL8, CUL2, UBE3A, PSMC2, PSMD11, LOC114675428, UBE2B, COP1, RNF185, USP30, USP24, KEAP1, USP34, USP26, AREL1, TAF1, USP18, USP4, LOC712294, DTL, NPLOC4,
DTX3L, RAD51D, TRIM32, FBXO7, USP33, UBE4B, LIMK2, BAP1, BTRC, CUL1, CUL4A, PSMA4, ARRDC1, USP42, USP7, RNF34, SKP1, USP10, HECTD1, HERC2, ITCH, USP15, CUL5, USP25, USP49,
PSMA8, KLHL3, SPSB1, USP35, UCHL1, TRIM58, ATE1, PSMF1, USP44, KCTD6, USP21, USP54, PSMA6, EDEM1, USP38, USP29, USP28, CUL3, USP19, LOC699631, TMEM129, WWP2, NUB1, USP5, TOPORS,
GET4, TRIP12, MKRN2, USP9Y, USP46, SPSB2, PSMA7, UCHL3, CYLD, USP14, DCST1, SKP2, USP20, UBR3, LOC106996741, USP51, USP27X, SIAH2, DDB1, USP50, RNF126, SMURF2, SMURF1, SYVN1, MAGEF1,
UFD1, USP12, CBL, ARRB1, USPL1, USP45, USP32, RNF123, LTBP2, USP37, UCHL5, FBXL14, USP53, CBLC, KLHL15, SIAH1, KCMF1, MIB1, FBXO10, MIB2, UHRF1, CACUL1, USP31, USP9X, UBR4,
SIAH3, WDR81, PSMA3, USP16, OS9

Genes annotated directly: involved in, IBA (58):
- HUWE1 (HECT, UBA and WWE domain containing E3 ubiquitin protein ligase 1)
- NDFIP1 (Nedd4 family interacting protein 1)
- HERC4 (HECT and RLD domain containing E3 ubiquitin protein ligase 4)
- UBE2D3 (ubiquitin conjugating enzyme E2 D3)
- RNF7 (ring finger protein 7)
- LNX1 (ligand of numb-protein X 1)
- PSMD13 (proteasome 26S subunit, non-ATPase 13)
- COPS3 (COP9 signalosome subunit 3)
- RNF6 (ring finger protein 6)
- RNF114 (ring finger protein 114)
- UBE2L6 (ubiquitin conjugating enzyme E2 L6)
- HERC5 (HECT and RLD domain containing E3 ubiquitin protein ligase 5)
- HERC3 (HECT and RLD domain containing E3 ubiquitin protein ligase 3)
- RPGR (retinitis pigmentosa GTPase regulator)
- LOC114669927 (X-linked retinitis pigmentosa GTPase regulator)
- UBE3C (ubiquitin protein ligase E3C)
- A0A1D5QFY2
- UBE2S (ubiquitin conjugating enzyme E2 S)
- NDFIP2 (Nedd4 family interacting protein 2)
- UBE2L5 (ubiquitin conjugating enzyme E2 L5)
- UBE2H (ubiquitin conjugating enzyme E2 H)
- MDM4 (MDM4 regulator of p53)
- UBA1 (ubiquitin like modifier activating enzyme 1)
- UBQLN3 (ubiquilin 3)
- LOC716637 (putative E3 ubiquitin-protein ligase RNF144A-A)
- UBQLN2 (ubiquilin 2)
- RNF151 (ring finger protein 151)
- ANKIB1 (ankyrin repeat and IBR domain containing 1)
- RLIM (ring finger protein, LIM domain interacting)
- A0A5F7ZAM3
- RNF19B (ring finger protein 19B)
- RNF111 (ring finger protein 111)
- F6ZTM6
- RNF41 (ring finger protein 41)
- PSMD3 (proteasome 26S subunit, non-ATPase 3)
- RC3H2 (ring finger and CCCH-type domains 2)
- RNF144A (ring finger protein 144A)
- RNF217 (ring finger protein 217)
- A0A5F8A332
- RNF213 (ring finger protein 213)
- RNF26 (ring finger protein 26)
- HERC6 (HECT and RLD domain containing E3 ubiquitin protein ligase family member 6)
- UBL7 (ubiquitin like 7)
- UBE2L3 (ubiquitin conjugating enzyme E2 L3)
- RC3H1 (ring finger and CCCH-type domains 1)
- ARIH1 (ariadne RBR E3 ubiquitin protein ligase 1)
- F6YCJ6
- ARK2N (arkadia (RNF111) N-terminal like PKA signaling regulator 2N)
- TOLLIP (toll interacting protein)
- UBE3B (ubiquitin protein ligase E3B)
- HECW2 (HECT, C2 and WW domain containing E3 ubiquitin protein ligase 2)
- RNF19A (ring finger protein 19A, RBR E3 ubiquitin protein ligase)
- F6S052
- UBQLN4 (ubiquilin 4)
- ENC1 (ectodermal-neural cortex 1)
- RNF166 (ring finger protein 166)
- HERPUD1 (homocysteine inducible ER protein with ubiquitin like domain 1)
- ANAPC11 (anaphase promoting complex subunit 11)

Genes annotated directly: involved in, IBA; IEA (22):
AMFR, CHFR, ELOC, HACE1, KCTD21, KLHL25, MYLIP, NTAN1, PRKN, RBX1, RCHY1, RNF125, RNF14, RNF144B, RNF146, RNF25, RNF43, RNF5, TTC3, UBD, ZNRF3, ZNRF4
